Organism: Homo sapiens
Source: miEAA, miRPathDB GO Biological process mature

microRNAs (1):
- hsa-miR-424-5p

microRNA set: positive regulation of testosterone secretion
